Organism: Caenorhabditis elegans
Source: Alliance of Genome Resources disease annotations
Evidence codes: IEA electronic annotation

Associated genes (2):
- gcp-2.1 (Glutamate carboxypeptidase 2 homolog): implicated via orthology, IEA based on TFR2 (Hsa), Tfr2 (Mmu), Tfr2 (Rno), tfr2 (Dre)
- gcp-2.2 (N-acetylated-alpha-linked acidic dipeptidase 2): implicated via orthology, IEA based on TFR2 (Hsa), Tfr2 (Mmu), Tfr2 (Rno), tfr2 (Dre)

Disease: hemochromatosis type 3
A hemochromatosis that has material basis in homozygous or compound heterozygous mutation in the TFR2 gene on chromosome 7q22.
Identifier: DOID:0111030
Synonyms: Hemochromatosis due to defect in transferrin receptor 2; hereditary hemochromatosis type 3; HFE3; TFR2-RELATED CONDITION; TFR2-related hemochromatosis
Parent terms: is a hemochromatosis
